Organism: Homo sapiens
Source: Harmonizome dataset PFOCR Pathway Figure Associations 2024
Set type: pathway
Association: protein-pathway associations extracted from figures in published literature
Measurement: association by literature curation

Genes (7):
- ISL1 (ISL LIM homeobox 1)
- PTF1A (pancreas associated transcription factor 1a)
- FOXN4 (forkhead box N4)
- NEUROD1 (neuronal differentiation 1)
- SIX3 (SIX homeobox 3)
- BARHL2 (BarH like homeobox 2)
- PROX1 (prospero homeobox 1)

Gene set: PMC2729336__F3
Transcriptional control of HC and amacrine cell development (Pathway Figure Optical Character Recognition, )
Study: PMC2729336
Link: https://pfocr.wikipathways.org/figures/PMC2729336__F3.html
